Organism: Bos taurus
Source: Gene Ontology annotations
Aspect: molecular function
Evidence codes: IBA biological aspect of ancestor; IDA direct assay; IEA electronic annotation; ISS sequence or structural similarity; TAS traceable author statement

Genes annotated directly (2):
- EXT2 (exostosin glycosyltransferase 2): contributes to, IEA | enables, IDA PMID:11256613; IDA PMID:9756849; TAS PMID:9756849; IBA; 1 more
- EXT1 (exostosin glycosyltransferase 1): enables, IEA; ISS

GO term: N-acetylglucosaminyl-proteoglycan 4-beta-glucuronosyltransferase activity
Catalysis of the reaction: 3-O-{alpha-D-GlcNAc-[(1->4)-beta-D-GlcA-(1->4)-alpha-D-GlcNAc](n)-(1->4)-beta-D-GlcA-(1->3)-beta-D-Gal-(1->3)-beta-D-Gal-(1->4)-beta-D-Xyl}-L-seryl-[protein] + UDP-alpha-D-glucuronate = 3-O-{[(1->4)-beta-D-GlcA-(1->4)-alpha-D-GlcNAc](n+1)-(1->4)-beta-D-GlcA-(1->3)-beta-D-Gal-(1->3)-beta-D-Gal-(1->4)-beta-D-Xyl}-L-seryl-[protein] + H+ + UDP.
Identifier: GO:0050509
Synonyms: N-acetylglucosaminyl-proteoglycan 4-b-glucuronosyltransferase activity
Parent terms: is a glucuronosyltransferase activity
